Gene list: PHOSPHORUS LEVELS
Species: Homo sapiens
Database: Enrichr library GWAS Catalog 2025
Set type: genes mapped to variants associated with a trait
Resource: https://www.ebi.ac.uk/gwas

Genes (19):
- ABCA8 (ATP binding cassette subfamily A member 8)
- ALPL (alkaline phosphatase, biomineralization associated)
- BCL2L14 (BCL2 like 14)
- CASR (calcium sensing receptor)
- ENPP3 (ectonucleotide pyrophosphatase/phosphodiesterase 3)
- ETV6 (ETS variant transcription factor 6)
- FGF23 (fibroblast growth factor 23)
- FGF6 (fibroblast growth factor 6)
- IP6K3 (inositol hexakisphosphate kinase 3)
- ITPR3 (inositol 1,4,5-trisphosphate receptor type 3)
- LEMD2 (LEM domain nuclear envelope protein 2)
- MIX23 (mitochondrial matrix import factor 23)
- MLN (motilin)
- NBPF3 (NBPF member 3)
- PDE7B (phosphodiesterase 7B)
- PHEX (phosphate regulating endopeptidase X-linked)
- RAD51AP1 (RAD51 associated protein 1)
- RGS14 (regulator of G protein signaling 14)
- SLC34A1 (solute carrier family 34 member 1)
